microRNA set: GUGUGUG
Species: Mus musculus
Database: miEAA, miRBase Seed family mature

microRNAs (3):
mmu-miR-466d-5p, mmu-miR-466k, mmu-miR-466i-5p
